Gene class: Unfavorable prognostic genes in Glioblastoma Multiforme (validation)
Species: Homo sapiens
Database: Human Protein Atlas

Genes (642):
- ABHD14B: (potential, p 9.43e-5)
- ABHD17C: (potential, p 5.25e-4)
- ACAA2 (acetyl-CoA acyltransferase 2): (potential, p 7.91e-4)
- ACADS (acyl-CoA dehydrogenase short chain): (validated, p 5.91e-5)
- ACSS3 (acyl-CoA synthetase short chain family member 3): (potential, p 4.61e-6)
- ADAM33: (potential, p 5.22e-5)
- ADAMTS3: (potential, p 1.97e-5)
- ADAMTSL4: (potential, p 8.14e-6)
- ADGRE5: (potential, p 1.02e-4)
- ADPRH: (potential, p 6.13e-5)
- ADSS1: (potential, p 4.35e-4)
- AEBP1: (validated, p 1.18e-4)
- AGTR1: (potential, p 3.98e-5)
- AK7: (potential, p 2.60e-5)
- ALS2CL (ALS2 C-terminal like): (potential, p 5.11e-4)
- ALX3: (potential, p 6.69e-4)
- ANKRD29: (validated, p 6.78e-4)
- ANKRD42: (potential, p 3.25e-4)
- ANKRD45: (potential, p 4.29e-4)
- ANXA2: (potential, p 1.89e-4)
- ANXA5: (potential, p 1.91e-5)
- AP1S3: (potential, p 2.31e-4)
- APCDD1L: (potential, p 9.71e-5)
- APLP2: (potential, p 3.38e-4)
- APOBEC3C: (potential, p 1.31e-5)
- APOBEC3D (apolipoprotein B mRNA editing enzyme catalytic subunit 3D): (potential, p 6.03e-5)
- APOBEC3F: (potential, p 4.23e-7)
- APOBEC3G: (potential, p 2.43e-4)
- AQP5: (validated, p 1.22e-5)
- ARL1 (ARF like GTPase 1): (potential, p 9.22e-6)
- ARL4C: (potential, p 3.00e-4)
- ARL8B: (potential, p 1.57e-4)
- ARL9: (potential, p 1.36e-5)
- ARMC10: (potential, p 7.62e-4)
- ARPC1A: (potential, p 6.99e-4)
- ARPIN: (potential, p 2.63e-4)
- ARRDC4: (potential, p 5.16e-4)
- ARSD: (potential, p 5.56e-6)
- ARSI (arylsulfatase family member I): (potential, p 7.84e-4)
- ARSJ: (potential, p 1.15e-5)
- ARSL: (potential, p 2.41e-5)
- ARX: (potential, p 9.17e-4)
- ATL3: (potential, p 6.26e-4)
- ATP1B2: (potential, p 2.49e-4)
- AZI2: (potential, p 4.10e-6)
- B3GNT5: (potential, p 6.82e-5)
- B3GNT7: (potential, p 1.77e-4)
- BCAP29: (potential, p 1.44e-4)
- BCL3: (potential, p 2.47e-4)
- BCL7B: (potential, p 1.41e-5)
- BDH1: (potential, p 5.80e-4)
- BET1L: (validated, p 1.77e-4)
- BGN: (potential, p 8.97e-4)
- BHLHE40: (potential, p 4.93e-4)
- BIRC3 (baculoviral IAP repeat containing 3): (potential, p 8.96e-6)
- C1GALT1C1: (potential, p 2.05e-4)
- C1RL: (validated, p 7.27e-5)
- C5orf15: (potential, p 1.43e-4)
- C6orf141: (potential, p 5.59e-4)
- C6orf15: (potential, p 5.24e-5)
- CA5B (carbonic anhydrase 5B): (potential, p 6.88e-4)
- CADM1: (potential, p 1.18e-4)
- CALD1: (potential, p 3.64e-4)
- CALU: (potential, p 9.48e-4)
- CANX: (potential, p 1.58e-5)
- CARD19: (potential, p 2.91e-4)
- CAST: (potential, p 8.12e-5)
- CAV2: (potential, p 3.81e-4)
- CAVIN1: (potential, p 3.04e-5)
- CBR1: (potential, p 8.91e-7)
- CCDC152: (potential, p 3.23e-4)
- CCDC40: (potential, p 4.93e-4)
- CCDC8: (validated, p 1.99e-7)
- CCDC89: (potential, p 5.72e-4)
- CCL13: (potential, p 1.09e-4)
- CCL20: (potential, p 7.78e-4)
- CCN2 (cellular communication network factor 2): (potential, p 4.21e-4)
- CCN4: (potential, p 6.35e-4)
- CCZ1B (CCZ1B vacuolar protein trafficking and biogenesis associated): (potential, p 5.37e-5)
- CD109: (potential, p 3.99e-4)
- CD151 (CD151 molecule (Raph blood group)): (potential, p 9.68e-5)
- CD164: (potential, p 2.60e-4)
- CD302: (potential, p 5.12e-4)
- CD58 (CD58 molecule): (potential, p 2.29e-6)
- CD63: (potential, p 7.36e-4)
- CD9: (potential, p 4.96e-4)
- CEBPD: (potential, p 9.94e-4)
- CEP112: (potential, p 7.65e-6)
- CFAP45: (potential, p 6.49e-5)
- CFAP90: (validated, p 3.80e-4)
- CFH: (potential, p 4.94e-4)
- CGNL1: (potential, p 6.97e-7)
- CHAC1: (potential, p 1.34e-4)
- CHCHD10: (potential, p 8.12e-5)
- CHPT1: (potential, p 8.63e-4)
- CHST2: (potential, p 1.18e-4)
- CHURC1: (potential, p 1.01e-4)
- CIMAP3: (potential, p 1.73e-4)
- CIMIP5: (potential, p 4.64e-4)
- CLDN1 (claudin 1): (potential, p 1.14e-4)
- CLDN10: (potential, p 3.05e-4)
- CLEC5A: (potential, p 1.43e-4)
- CLIC1: (potential, p 2.55e-4)
- CLIC6: (potential, p 1.20e-4)
- CLU: (potential, p 3.61e-4)
- CMBL: (potential, p 2.03e-5)
- CMYA5: (potential, p 9.42e-7)
- CNGA3: (potential, p 3.80e-4)
- CNIH1 (cornichon family member 1): (potential, p 1.31e-4)
- COA8: (potential, p 4.07e-4)
- COL16A1: (potential, p 4.59e-4)
- COL6A1 (collagen type VI alpha 1 chain): (potential, p 5.74e-4)
- COL8A1: (potential, p 4.80e-5)
- COL8A2: (potential, p 3.40e-4)
- COPS8: (potential, p 9.83e-4)
- COPZ2: (potential, p 5.20e-4)
- CPEB2: (potential, p 3.37e-4)
- CPNE8: (potential, p 3.99e-5)
- CPQ: (validated, p 3.09e-5)
- CR1: (potential, p 3.09e-4)
- CREG1 (cellular repressor of E1A stimulated genes 1): (potential, p 3.95e-4)
- CSF3: (potential, p 6.96e-5)
- CTBS: (potential, p 5.70e-4)
- CTF1 (cardiotrophin 1): (validated, p 1.77e-6)
- CTNNA1: (potential, p 2.84e-8)
- CTR9: (potential, p 3.17e-4)
- CUL7 (cullin 7): (potential, p 1.97e-5)
- CXCL14: (potential, p 9.69e-4)
- CXCL16 (C-X-C motif chemokine ligand 16): (potential, p 8.79e-5)
- CXCL5: (validated, p 3.86e-4)
- CYB561: (validated, p 2.79e-6)
- CYB5R2: (potential, p 1.06e-4)
- CYBRD1: (potential, p 1.98e-4)
- CYCS: (potential, p 8.39e-4)
- CYP1B1: (potential, p 6.68e-4)
- CYP27A1: (validated, p 2.23e-7)
- CYP2S1: (potential, p 7.30e-4)
- DBX2: (potential, p 5.62e-4)
- DCTD: (potential, p 1.00e-5)
- DDB2: (potential, p 3.82e-5)
- DDIT4L: (potential, p 8.04e-4)
- DEDD2: (potential, p 1.02e-4)
- DEGS1: (potential, p 9.71e-5)
- DENND2A: (potential, p 9.27e-5)
- DES: (potential, p 5.56e-6)
- DIO2: (potential, p 3.69e-4)
- DIRAS3: (potential, p 3.70e-4)
- DLC1: (potential, p 1.26e-5)
- DMRTA2 (DMRT like family A2): (potential, p 3.24e-5)
- DNAH11: (potential, p 1.01e-4)
- DNAH9: (validated, p 4.11e-4)
- DNAJC15: (potential, p 9.16e-4)
- DNAJC22: (potential, p 2.31e-4)
- DOK1: (potential, p 1.69e-4)
- DPH3: (potential, p 7.90e-6)
- DPY19L1: (potential, p 3.63e-4)
- DRAM1: (potential, p 1.16e-5)
- DRC1: (potential, p 1.67e-6)
- DRC2: (potential, p 7.78e-5)
- DRC9: (potential, p 3.10e-4)
- DRG2: (validated, p 1.14e-4)
- DSTN: (potential, p 4.78e-4)
- DUSP23: (potential, p 5.74e-4)
- DYNLT3: (validated, p 4.35e-6)
- DYNLT5: (potential, p 2.77e-4)
- EDA2R: (potential, p 5.62e-5)
- EEF1AKMT1: (potential, p 1.37e-4)
- EFEMP2 (EGF-like fibulin extracellular matrix protein 2): (potential, p 9.75e-7)
- EFHC2: (potential, p 4.40e-4)
- EHD2: (potential, p 1.88e-4)
- ELOVL2: (potential, p 1.78e-4)
- EMP2: (validated, p 3.33e-4)
- EMP3: (potential, p 2.37e-6)
- ENO4 (enolase 4): (potential, p 1.16e-4)
- EOLA1: (validated, p 4.35e-5)
- EPAS1: (potential, p 3.95e-4)
- EPCIP: (potential, p 7.71e-6)
- ERBB2: (potential, p 7.20e-5)
- ERGIC1: (potential, p 9.93e-4)
- ERICH2 (glutamate rich 2): (potential, p 2.51e-7)
- ERRFI1: (potential, p 1.20e-4)
- ETV4: (potential, p 9.92e-4)
- ETV7: (potential, p 9.04e-4)
- EVA1C: (potential, p 2.02e-6)
- EVC: (potential, p 5.56e-6)
- EVC2: (potential, p 7.11e-6)
- EYA4: (potential, p 3.13e-4)
- F3: (potential, p 7.75e-5)
- FABP5: (potential, p 4.34e-4)
- FABP7: (potential, p 1.91e-4)
- FAHD2B: (potential, p 3.69e-5)
- FAM107A: (potential, p 9.78e-4)
- FAM110C: (validated, p 4.46e-4)
- FAM114A1 (family with sequence similarity 114 member A1): (potential, p 1.69e-4)
- FAM220A: (potential, p 6.79e-4)
- FAM86B1: (potential, p 7.15e-4)
- FAR2: (potential, p 5.91e-4)
- FAS: (potential, p 6.97e-4)
- FBLN7: (potential, p 9.47e-5)
- FBXO17: (potential, p 4.55e-7)
- FBXO27: (potential, p 6.39e-5)
- FBXO36: (potential, p 2.85e-5)
- FBXO39: (potential, p 6.53e-4)
- FCGRT: (potential, p 5.47e-4)
- FEZF1: (potential, p 3.95e-5)
- FGF1: (potential, p 4.46e-4)
- FGFRL1: (potential, p 5.87e-4)
- FHIP1A: (potential, p 3.51e-4)
- FKBP9: (potential, p 7.45e-7)
- FLNC: (potential, p 1.77e-4)
- FMOD: (potential, p 2.05e-6)
- FOXC1: (potential, p 2.00e-4)
- FOXO1: (potential, p 7.65e-4)
- FRZB: (potential, p 9.03e-4)
- FUCA1: (validated, p 6.52e-5)
- FUCA2: (potential, p 4.74e-4)
- FUT8: (potential, p 3.36e-4)
- FZD1: (potential, p 1.57e-4)
- GALC: (potential, p 1.76e-4)
- GALM: (potential, p 2.14e-4)
- GAMT: (potential, p 4.89e-4)
- GARIN5A: (potential, p 6.57e-5)
- GCLM (glutamate-cysteine ligase modifier subunit): (potential, p 2.16e-4)
- GDF15 (growth differentiation factor 15): (potential, p 2.35e-4)
- GDPD2: (potential, p 3.11e-4)
- GGACT: (potential, p 8.33e-5)
- GJA1: (potential, p 6.63e-4)
- GJD3 (gap junction protein delta 3): (potential, p 5.69e-4)
- GLI3: (potential, p 2.64e-4)
- GNPNAT1: (potential, p 8.29e-4)
- GOLGA8O: (potential, p 7.53e-4)
- GOLPH3: (potential, p 2.07e-4)
- GPD1: (potential, p 7.35e-4)
- GPR157: (potential, p 1.72e-5)
- GPX8: (potential, p 6.08e-7)
- GRB10: (potential, p 1.08e-4)
- GRPEL2: (potential, p 4.29e-5)
- GSAP: (potential, p 4.25e-5)
- GSDME: (potential, p 8.69e-4)
- GXYLT1: (potential, p 9.79e-4)
- GYG2: (potential, p 2.00e-4)
- H4C16: (potential, p 2.38e-5)
- HACD2: (potential, p 6.12e-4)
- HDHD3 (haloacid dehalogenase like hydrolase domain containing 3): (potential, p 1.94e-5)
- HEBP1: (potential, p 1.66e-5)
- HEXB: (potential, p 3.77e-4)
- HFE: (potential, p 7.65e-7)
- HNF4G: (potential, p 7.30e-4)
- HOATZ: (validated, p 6.44e-4)
- HORMAD2: (potential, p 3.27e-4)
- HOXA2: (potential, p 6.26e-4)
- HOXB2: (validated, p 5.76e-4)
- HOXB3: (potential, p 2.58e-4)
- HOXB7: (validated, p 3.67e-4)
- HOXC10: (potential, p 1.73e-5)
- HOXC11: (potential, p 2.43e-4)
- HOXC13: (potential, p 8.32e-4)
- HOXC6: (potential, p 8.84e-5)
- HOXC8: (validated, p 1.76e-6)
- HOXC9: (potential, p 1.33e-4)
- HPD: (potential, p 5.43e-8)
- HS2ST1: (potential, p 9.17e-4)
- HS3ST3A1: (potential, p 2.94e-4)
- HS3ST3B1: (potential, p 3.20e-6)
- HSD17B12: (potential, p 5.27e-4)
- HSP90AA1: (potential, p 6.86e-5)
- HSP90B1: (potential, p 3.91e-4)
- HSPA2: (potential, p 1.36e-4)
- HSPA5: (potential, p 4.18e-4)
- HSPB1: (potential, p 8.42e-4)
- HSPB7: (potential, p 4.18e-4)
- HVCN1: (potential, p 1.80e-5)
- HYCC1: (potential, p 1.65e-4)
- IFITM2: (potential, p 1.70e-4)
- IFITM3: (potential, p 1.19e-4)
- IFT22: (potential, p 6.35e-5)
- IFT56: (potential, p 2.24e-4)
- IL1RAP (interleukin 1 receptor accessory protein): (potential, p 2.17e-4)
- IL20RA: (potential, p 6.57e-5)
- IL2RA: (potential, p 7.60e-4)
- IL6ST: (potential, p 3.79e-5)
- INHBB: (potential, p 8.06e-4)
- IRAK2: (potential, p 5.66e-4)
- IRAK4: (potential, p 6.71e-4)
- ITGA6 (integrin subunit alpha 6): (potential, p 8.11e-4)
- ITGB5: (potential, p 2.97e-4)
- ITGB8: (potential, p 7.27e-5)
- ITPRID2: (potential, p 5.11e-5)
- JHY: (validated, p 7.10e-5)
- KATNAL2: (potential, p 2.95e-4)
- KCNE4: (potential, p 2.92e-6)
- KCTD11 (potassium channel tetramerization domain containing 11): (potential, p 5.31e-4)
- KCTD21: (potential, p 1.00e-5)
- KDELR3: (potential, p 2.77e-4)
- KHNYN: (potential, p 3.55e-5)
- KIAA1614: (potential, p 3.26e-4)
- KIF9: (potential, p 7.78e-4)
- KL: (potential, p 8.31e-4)
- KLHDC9: (potential, p 5.75e-4)
- KLHL26: (potential, p 7.11e-6)
- LACTB2: (potential, p 6.66e-4)
- LAMA2: (potential, p 3.42e-4)
- LAMP2: (potential, p 2.14e-4)
- LATS2: (potential, p 2.24e-6)
- LAYN: (potential, p 9.54e-5)
- LEPROT: (potential, p 7.28e-4)
- LGALS1: (potential, p 4.50e-4)
- LGALS3: (potential, p 2.47e-6)
- LGALS8: (potential, p 2.37e-5)
- LIAT1: (potential, p 4.54e-4)
- LILRA5: (potential, p 9.55e-4)
- LIMS1: (potential, p 1.07e-4)
- LIPH: (potential, p 3.37e-5)
- LMBRD1: (potential, p 3.09e-4)
- LNPK: (potential, p 5.59e-4)
- LOC730098: (validated, p 2.67e-5)
- LOX: (potential, p 6.26e-5)
- LOXL1: (validated, p 2.00e-4)
- LOXL3: (potential, p 2.05e-4)
- LOXL4: (validated, p 5.63e-4)
- LPAR1: (potential, p 8.36e-4)
- LRRC15 (leucine rich repeat containing 15): (potential, p 6.83e-6)
- LRRC34: (validated, p 1.63e-5)
- LRRC73: (potential, p 6.97e-4)
- LRRC8E: (potential, p 5.65e-6)
- LRRC9: (potential, p 5.01e-4)
- LYSMD3: (potential, p 8.60e-4)
- LYZ: (potential, p 1.41e-4)
- LZTS1: (potential, p 7.37e-4)
- MAB21L1 (mab-21 like 1): (potential, p 4.67e-6)
- MAGT1: (potential, p 3.95e-4)
- MAOB: (potential, p 6.66e-5)
- MAP1LC3A: (potential, p 8.53e-4)
- MAP1LC3C: (potential, p 1.77e-4)
- MAP3K20: (potential, p 6.56e-5)
- MARVELD1: (potential, p 6.49e-4)
- MATCAP2: (potential, p 6.89e-4)
- MCC: (potential, p 1.48e-4)
- MCUB: (potential, p 5.11e-4)
- MDK: (validated, p 2.87e-4)
- MDM2: (potential, p 3.17e-4)
- MEGF10: (potential, p 6.09e-4)
- MEOX2: (potential, p 6.42e-7)
- MFSD8: (potential, p 4.60e-4)
- MGARP: (potential, p 1.06e-6)
- MICA: (potential, p 5.32e-4)
- MMP11: (potential, p 5.00e-4)
- MOCOS: (potential, p 4.08e-4)
- MOXD1: (potential, p 1.01e-5)
- MPV17L (MPV17 mitochondrial inner membrane protein like): (potential, p 2.70e-5)
- MPZL2: (potential, p 9.42e-4)
- MSN: (potential, p 1.26e-5)
- MT1A: (validated, p 2.58e-5)
- MT1E (metallothionein 1E): (potential, p 4.03e-4)
- MT1F: (validated, p 1.01e-4)
- MT1G: (validated, p 7.89e-4)
- MT1M: (validated, p 4.43e-6)
- MTARC2: (potential, p 1.09e-5)
- MXRA7 (matrix remodeling associated 7): (potential, p 8.93e-5)
- MYADM (myeloid associated differentiation marker): (potential, p 2.46e-5)
- MYCBPAP (MYCBP associated protein): (potential, p 3.00e-4)
- MYD88: (potential, p 7.08e-4)
- MYL12A: (potential, p 3.56e-5)
- MYL9 (myosin light chain 9): (potential, p 3.15e-5)
- NAGS: (potential, p 5.23e-4)
- NDFIP1: (potential, p 7.15e-6)
- NDRG1: (potential, p 1.31e-4)
- NEK8 (NIMA related kinase 8): (potential, p 8.77e-4)
- NFE2L3: (potential, p 1.38e-5)
- NIPSNAP2: (potential, p 9.33e-4)
- NKX3-1 (NK3 homeobox 1): (validated, p 1.34e-4)
- NME5: (potential, p 8.53e-4)
- NMNAT3: (potential, p 2.15e-5)
- NOL3: (validated, p 5.09e-4)
- NR2E1: (potential, p 9.28e-6)
- NSUN7: (potential, p 5.56e-6)
- NTAN1 (N-terminal asparagine amidase): (potential, p 2.45e-4)
- NUAK2: (potential, p 3.34e-4)
- NUCB2: (potential, p 2.72e-5)
- NUDT16: (potential, p 4.35e-5)
- NUDT19: (potential, p 2.22e-4)
- NUPR2: (validated, p 4.54e-4)
- OAF: (potential, p 3.00e-4)
- OLFML2A: (potential, p 8.22e-4)
- OMD: (potential, p 2.02e-4)
- OPLAH: (potential, p 2.15e-4)
- OSBPL10: (potential, p 1.80e-4)
- OSBPL1A: (potential, p 9.22e-4)
- OTP: (potential, p 1.55e-5)
- OTX1: (potential, p 9.59e-4)
- P2RY1: (potential, p 7.76e-6)
- PACSIN3 (protein kinase C and casein kinase substrate in neurons 3): (potential, p 8.33e-4)
- PAPPA (pappalysin 1): (potential, p 8.51e-4)
- PARVB: (potential, p 9.06e-4)
- PCBP1: (potential, p 9.99e-4)
- PCDHB1: (potential, p 1.19e-4)
- PCNP: (potential, p 4.17e-4)
- PCYOX1: (potential, p 9.79e-4)
- PDCL3: (potential, p 7.40e-4)
- PDE6B: (potential, p 1.09e-4)
- PDGFA: (potential, p 1.30e-4)
- PDGFD: (potential, p 2.63e-4)
- PDGFRL: (potential, p 1.30e-4)
- PDLIM4: (potential, p 8.48e-7)
- PDPN: (potential, p 4.86e-7)
- PERP: (potential, p 2.44e-4)
- PGAP2: (potential, p 7.14e-5)
- PGPEP1: (potential, p 3.64e-5)
- PIGB: (potential, p 2.43e-4)
- PINLYP: (potential, p 2.45e-6)
- PIPOX (pipecolic acid and sarcosine oxidase): (potential, p 9.28e-4)
- PIR: (potential, p 4.03e-5)
- PJA2: (potential, p 1.20e-4)
- PLA2G2A: (potential, p 3.59e-4)
- PLA2G5: (potential, p 2.17e-6)
- PLAAT3: (potential, p 4.78e-6)
- PLAAT5: (validated, p 8.06e-4)
- PLBD1: (potential, p 2.84e-4)
- PLEKHA4 (pleckstrin homology domain containing A4): (potential, p 6.12e-4)
- PLEKHG1: (potential, p 1.51e-4)
- PLOD3: (potential, p 5.16e-4)
- PLP2: (potential, p 3.35e-4)
- PLTP: (potential, p 3.67e-4)
- PMP22: (potential, p 1.55e-6)
- PNPLA4: (validated, p 1.66e-4)
- POFUT1: (potential, p 1.63e-4)
- POFUT2 (protein O-fucosyltransferase 2): (potential, p 6.40e-4)
- POGLUT3 (protein O-glucosyltransferase 3): (potential, p 3.27e-6)
- POLR1D: (potential, p 1.93e-5)
- POSTN: (potential, p 1.17e-4)
- PPCS: (potential, p 3.55e-5)
- PPIC: (potential, p 1.35e-4)
- PPL: (potential, p 6.81e-6)
- PPM1M: (potential, p 7.45e-5)
- PPP1R2B: (potential, p 4.14e-4)
- PPP1R36: (potential, p 5.25e-4)
- PPP1R3B: (potential, p 5.61e-4)
- PPP1R3D (protein phosphatase 1 regulatory subunit 3D): (potential, p 9.25e-6)
- PRELID3B (PRELI domain containing 3B): (potential, p 8.42e-4)
- PRELP: (potential, p 2.71e-4)
- PRICKLE3: (potential, p 1.36e-5)
- PRPS2: (potential, p 3.80e-4)
- PRX: (potential, p 3.80e-4)
- PTCHD4: (potential, p 2.68e-5)
- PTGFRN: (potential, p 7.75e-4)
- PTGIS: (potential, p 7.64e-4)
- PTGR1: (potential, p 7.33e-4)
- PTGS2: (potential, p 7.31e-4)
- PTX3: (potential, p 3.34e-5)
- PYGL: (potential, p 9.63e-4)
- QNG1: (potential, p 8.28e-5)
- RAB32: (potential, p 3.80e-4)
- RAB33B: (potential, p 3.55e-4)
- RAB34: (potential, p 2.65e-6)
- RAB36: (potential, p 4.59e-5)
- RAB3D: (potential, p 3.25e-5)
- RAB6C: (potential, p 7.61e-4)
- RAB7A: (potential, p 1.07e-4)
- RABL3: (potential, p 2.74e-4)
- RAG1: (potential, p 5.27e-5)
- RAP2B: (potential, p 7.11e-4)
- RARRES1: (validated, p 1.52e-4)
- RARRES2: (validated, p 3.64e-6)
- RBM20: (potential, p 5.50e-4)
- RBP1: (potential, p 5.56e-6)
- RCAN1: (potential, p 9.22e-4)
- RDX: (potential, p 8.44e-4)
- RFESD: (validated, p 6.04e-5)
- RFX2: (potential, p 5.81e-4)
- RGN: (potential, p 4.61e-4)
- RGS2: (potential, p 3.74e-5)
- RGS22: (potential, p 1.33e-4)
- RHBDF1: (potential, p 5.56e-6)
- RHOD: (validated, p 2.26e-4)
- RHPN2 (rhophilin Rho GTPase binding protein 2): (potential, p 2.25e-4)
- RIN1: (validated, p 8.78e-4)
- RNASE4 (ribonuclease A family member 4): (potential, p 1.35e-4)
- RNF14: (potential, p 1.23e-4)
- RRBP1: (potential, p 3.08e-4)
- RRM2B: (potential, p 1.71e-4)
- RSPH14: (potential, p 7.72e-4)
- RSPH9: (potential, p 5.74e-4)
- RYR3: (potential, p 4.06e-5)
- S100A11 (S100 calcium binding protein A11): (potential, p 6.04e-4)
- S100A13: (potential, p 7.41e-5)
- S100B: (potential, p 4.68e-6)
- SAR1B: (potential, p 6.15e-5)
- SARDH: (potential, p 1.04e-4)
- SBDS: (potential, p 5.67e-5)
- SCRN1: (potential, p 6.17e-5)
- SDAD1: (potential, p 3.46e-4)
- SDC2: (potential, p 8.09e-4)
- SDC4: (potential, p 6.81e-4)
- SDCBP: (potential, p 1.62e-4)
- SEC24A (SEC24 homolog A, COPII component): (potential, p 1.42e-4)
- SELENOM: (potential, p 2.20e-4)
- SEPTIN11: (potential, p 3.31e-4)
- SERHL2: (potential, p 3.00e-4)
- SERPINA5: (validated, p 9.94e-4)
- SERPINB6: (potential, p 1.77e-5)
- SERPINE1: (potential, p 1.69e-4)
- SERPING1: (potential, p 1.84e-4)
- SETD9: (potential, p 5.05e-4)
- SETSIP: (potential, p 8.43e-4)
- SGTB (small glutamine rich tetratricopeptide repeat co-chaperone beta): (potential, p 6.94e-4)
- SH2D4A: (validated, p 5.52e-6)
- SH3BGR: (potential, p 4.41e-4)
- SHFL: (potential, p 9.69e-5)
- SHISA6 (shisa family member 6): (validated, p 3.08e-4)
- SHROOM1: (potential, p 1.88e-5)
- SHROOM3: (potential, p 3.37e-5)
- SLC10A4: (potential, p 1.56e-4)
- SLC25A20: (potential, p 3.01e-6)
- SLC25A24: (potential, p 8.93e-7)
- SLC25A43: (potential, p 2.40e-4)
- SLC27A3: (potential, p 1.31e-4)
- SLC2A10: (potential, p 5.56e-6)
- SLC30A5: (potential, p 4.26e-5)
- SLC33A1: (potential, p 6.06e-4)
- SLC35C1: (potential, p 3.99e-4)
- SLC35F6: (potential, p 6.74e-4)
- SLC35G2: (potential, p 6.98e-5)
- SLC39A14: (potential, p 5.11e-4)
- SLC43A3: (potential, p 1.70e-4)
- SLC4A3: (potential, p 2.62e-4)
- SLC4A4: (potential, p 7.31e-4)
- SLC7A11: (potential, p 4.09e-4)
- SLPI: (potential, p 9.64e-4)
- SMAGP: (potential, p 7.00e-4)
- SMIM10: (potential, p 8.61e-8)
- SMIM20: (validated, p 9.78e-4)
- SMKR1: (validated, p 5.40e-4)
- SMN1 (survival of motor neuron 1, telomeric): (potential, p 1.52e-4)
- SNAI1: (potential, p 7.48e-4)
- SNX21 (sorting nexin family member 21): (potential, p 9.34e-4)
- SOCS3 (suppressor of cytokine signaling 3): (validated, p 5.78e-4)
- SOD3: (potential, p 4.52e-4)
- SP6: (potential, p 7.08e-4)
- SPAG17 (sperm associated antigen 17): (potential, p 2.90e-5)
- SPAG4: (validated, p 1.33e-4)
- SPARC (secreted protein acidic and cysteine rich): (potential, p 9.49e-4)
- SPATA6L: (potential, p 5.76e-4)
- SPCS1: (potential, p 1.69e-4)
- SPEF1: (potential, p 2.41e-4)
- SPMIP4: (potential, p 7.02e-5)
- SPPL2A: (potential, p 4.98e-4)
- SPRY4: (potential, p 5.80e-4)
- SRPX: (potential, p 7.51e-4)
- SSC4D: (potential, p 4.59e-4)
- SSH3 (slingshot protein phosphatase 3): (potential, p 8.73e-7)
- SSPN: (potential, p 3.61e-5)
- SSR3: (potential, p 9.18e-5)
- STARD3NL: (potential, p 9.54e-4)
- STBD1: (potential, p 9.91e-5)
- STEAP3: (validated, p 5.14e-4)
- SUCLG2: (potential, p 8.31e-5)
- SWAP70: (potential, p 1.73e-5)
- SYAP1 (synapse associated protein 1): (potential, p 2.13e-5)
- SYNC: (potential, p 2.10e-4)
- SYNPO: (potential, p 3.59e-5)
- SYPL1: (potential, p 9.77e-6)
- TAF13 (TATA-box binding protein associated factor 13): (potential, p 1.10e-5)
- TAGLN2: (potential, p 3.12e-6)
- TAX1BP1: (potential, p 4.91e-4)
- TBCA: (potential, p 4.51e-4)
- TBX15: (potential, p 8.21e-5)
- TCEA3 (transcription elongation factor A3): (validated, p 4.54e-4)
- TCTA: (potential, p 4.71e-5)
- TCTN2: (potential, p 5.91e-4)
- TEAD3: (potential, p 3.74e-5)
- TEKT3: (potential, p 1.97e-4)
- TERT: (potential, p 1.85e-5)
- TEX26: (potential, p 2.13e-4)
- TFRC: (potential, p 1.03e-4)
- TGM2: (potential, p 1.34e-5)
- TIMM10B: (potential, p 5.84e-4)
- TIMP1: (potential, p 1.27e-5)
- TMBIM1: (potential, p 4.61e-6)
- TMCO4: (potential, p 7.50e-5)
- TMED7: (potential, p 8.30e-5)
- TMEM150A (transmembrane protein 150A): (validated, p 1.38e-4)
- TMEM209: (potential, p 1.32e-4)
- TMEM220: (potential, p 2.74e-5)
- TMEM221: (potential, p 3.35e-5)
- TMEM230: (potential, p 1.34e-5)
- TMEM248: (potential, p 1.25e-5)
- TMEM54: (potential, p 5.59e-4)
- TMT1B: (potential, p 6.59e-4)
- TMTC3 (transmembrane O-mannosyltransferase targeting cadherins 3): (potential, p 7.04e-5)
- TNFAIP2: (potential, p 1.68e-4)
- TNFAIP6: (potential, p 5.56e-6)
- TNFRSF10B (TNF receptor superfamily member 10b): (potential, p 1.12e-4)
- TNFRSF11B: (validated, p 9.54e-4)
- TNFRSF12A: (potential, p 3.13e-4)
- TNFRSF14: (potential, p 1.70e-4)
- TNFRSF1A: (potential, p 1.94e-4)
- TNFSF12: (potential, p 2.26e-4)
- TNPO1: (potential, p 5.00e-4)
- TOM1L1: (potential, p 8.14e-6)
- TPP1: (potential, p 6.30e-4)
- TPPP3: (potential, p 5.56e-5)
- TRADD: (potential, p 4.58e-4)
- TRIM5: (potential, p 1.51e-5)
- TRIM56: (potential, p 3.91e-5)
- TRIM6: (potential, p 1.78e-4)
- TRIP4: (potential, p 1.27e-5)
- TRIP6: (potential, p 6.45e-4)
- TSHZ2: (validated, p 7.86e-4)
- TSHZ3: (potential, p 6.58e-4)
- TSPAN4: (validated, p 9.37e-4)
- TSTD1: (potential, p 1.88e-4)
- TTC12: (potential, p 2.55e-5)
- TUBA1C: (potential, p 1.99e-4)
- TWSG1: (potential, p 6.94e-4)
- TXLNB (taxilin beta): (potential, p 7.21e-5)
- UBLCP1: (potential, p 1.97e-4)
- UEVLD: (potential, p 1.62e-4)
- UFM1: (potential, p 6.09e-5)
- UGCG: (potential, p 2.77e-4)
- ULBP1: (potential, p 8.05e-4)
- ULBP3: (potential, p 2.37e-4)
- USO1 (USO1 vesicle transport factor): (potential, p 9.60e-4)
- VASN: (potential, p 8.56e-6)
- VAV3: (potential, p 1.06e-5)
- VEGFA: (potential, p 1.56e-4)
- VEGFD: (potential, p 2.12e-4)
- VKORC1L1: (potential, p 1.34e-4)
- VSTM1: (potential, p 1.27e-4)
- VSX1: (potential, p 1.16e-4)
- WIPI1: (potential, p 4.90e-4)
- WNT16: (potential, p 2.43e-4)
- WWTR1: (potential, p 9.35e-7)
- XKR8: (potential, p 2.66e-6)
- YIPF1: (potential, p 8.42e-4)
- YIPF5: (potential, p 2.66e-4)
- ZFAND2A: (potential, p 9.88e-4)
- ZMAT3: (potential, p 1.16e-5)
- ZMYND12: (potential, p 2.28e-4)
- ZNF12: (potential, p 4.08e-4)
- ZNF395: (potential, p 3.05e-6)
- ZNF816: (potential, p 7.06e-4)
- ZNF860 (zinc finger protein 860): (potential, p 2.78e-4)
